Relations of Homo sapiens WDHD1 in MSigDB transcription factor motif sets, through Pathway Commons

WDHD1 has its expression controlled by CREB1; GABPA; GABPB2; NRF1.